Organism: Drosophila melanogaster
Source: Gene Ontology annotations
Aspect: molecular function
Evidence codes: IEA electronic annotation

Genes annotated directly: enables, IEA (37):
- MetRS-m (Methionyl-tRNA synthetase, mitochondrial)
- CysRS-m (Cysteinyl-tRNA synthetase, mitochondrial)
- ValRS (Valyl-tRNA synthetase)
- CG8097 (uncharacterized protein)
- AsnRS (Asparaginyl-tRNA synthetase)
- LeuRS (Leucyl-tRNA synthetase)
- AlaRS (Alanyl-tRNA synthetase)
- ProRS-m (Prolyl-tRNA synthetase, mitochondrial)
- GluRS-m (Glutamyl-tRNA synthetase, mitochondrial)
- ArgRS-m (Arginyl-tRNA synthetase, mitochondrial)
- ValRS-m (Valyl-tRNA synthetase, mitochondrial)
- PheRS-m (Phenylalanyl-tRNA synthetase, mitochondrial)
- LeuRS-m (Leucyl-tRNA synthetase, mitochondrial)
- HisRS (Histidyl-tRNA synthetase)
- ArgRS (Arginyl-tRNA synthetase)
- IleRS (Isoleucyl-tRNA synthetase)
- ThrRS (Threonyl-tRNA synthetase)
- CG10802 (uncharacterized protein)
- TrpRS-m (Tryptophanyl-tRNA synthetase, mitochondrial)
- GlnRS (Glutaminyl-tRNA synthetase)
- GluProRS (Glutamyl-prolyl-tRNA synthetase)
- IleRS-m (Isoleucyl-tRNA synthetase, mitochondrial)
- GlyRS (Glycyl-tRNA synthetase)
- AlaRS-m (Alanyl-tRNA synthetase, mitochondrial)
- CysRS (Cysteinyl-tRNA synthetase)
- LysRS (Lysyl-tRNA synthetase)
- alpha-PheRS (Phenylalanyl-tRNA synthetase, alpha-subunit)
- MetRS (Methionyl-tRNA synthetase)
- SerRS (Seryl-tRNA synthetase)
- TyrRS (Tyrosyl-tRNA synthetase)
- AsnRS-m (Asparaginyl-tRNA synthetase, mitochondrial)
- TrpRS (Tryptophanyl-tRNA synthetase)
- SerRS-m (Seryl-tRNA synthetase, mitochondrial)
- AspRS-m (Aspartyl-tRNA synthetase, mitochondrial)
- AspRS (Aspartyl-tRNA synthetase)
- Slimp (Seryl-tRNA synthetase-like insect mitochondrial protein)
- TyrRS-m (Tyrosyl-tRNA synthetase, mitochondrial)

Further genes annotated to more specific terms (1):
beta-PheRS

GO term: aminoacyl-tRNA ligase activity
Catalysis of the formation of aminoacyl-tRNA from ATP, amino acid, and tRNA with the release of diphosphate and AMP.
Identifier: GO:0004812
Synonyms: aminoacyl-tRNA synthetase activity
Parent terms: is a ligase activity, forming carbon-oxygen bonds; is a catalytic activity, acting on a tRNA
Child terms with annotated genes: alanine-tRNA ligase activity (3); arginine-tRNA ligase activity (3); aspartate-tRNA ligase activity (2); asparagine-tRNA ligase activity (2); cysteine-tRNA ligase activity (2); glutamate-tRNA ligase activity (2); glutamine-tRNA ligase activity (1); glycine-tRNA ligase activity (1); histidine-tRNA ligase activity (1); isoleucine-tRNA ligase activity (2); leucine-tRNA ligase activity (2); lysine-tRNA ligase activity (1); methionine-tRNA ligase activity (2); phenylalanine-tRNA ligase activity (3); proline-tRNA ligase activity (2); serine-tRNA ligase activity (3); threonine-tRNA ligase activity (1); tryptophan-tRNA ligase activity (2); tyrosine-tRNA ligase activity (2); valine-tRNA ligase activity (2); glutamate-tRNA(Gln) ligase activity (1)
